Organism: Homo sapiens
Source: Rat Genome Database disease ontology annotations
Evidence codes: IAGP association of genotype and phenotype

Genes annotated directly (2):
- TNK1 (tyrosine kinase non receptor 1): IAGP from ClinVar; IAGP from ClinVar PMID:28492532
- TNIK (TRAF2 and NCK interacting kinase): IAGP from ClinVar; IAGP from OMIM; IAGP from ClinVar PMID:25741868; 1 more

Disease: autosomal recessive intellectual developmental disorder 54
An autosomal recessive intellectual developmental disorder that has material basis in homozygous mutation in the TNIK gene on chromosome 3q26.
Identifier: DOID:0081216
Synonyms: intellectual developmental disorder 54; INTELLECTUAL DISABILITY, AUTOSOMAL RECESSIVE 54; Mental Retardation, Autosomal Recessive 54; MRT54; TNIK-RELATED CONDITION; TNK1-RELATED CONDITION
Parent terms: is a autosomal recessive intellectual developmental disorder
